# hsa-miR-744-5p

Organism: Homo sapiens
Source: ENCORI (starBase), predicted sites supported by Argonaute CLIP-seq

Targets (708):
AAK1, AARS1, ABCF3, ABL1, ABLIM1, AC004997.1, AC046185.1, AC068831.6, AC099811.2, AC132217.2, AC139530.2, ACHE, ACO2, ACTN1, ACTN4, ACTR1A, ADAP1, ADAR, ADCY1, ADGRL1, ADISSP, ADPRHL1, AFDN, AGAP2, AGFG1,
AGO1, AGPAT3, AGRN, AHRR, AJUBA, AKAP13, AKT1, AMBRA1, AMOTL1, AMPD2, ANKFY1, ANKRD13A, ANKRD40, ANKRD52, AP002748.5, AP3D1, AP5B1, APOE, ARF1, ARF3, ARFRP1, ARHGAP35, ARHGDIA, ARHGEF6, ARID3A,
ARL8A, ARLN, ARRB2, ASB1, ATG16L1, ATG2B, ATP2A2, ATP2B2, ATP6V0A1, ATP8B2, ATP9A, ATXN2L, ATXN7L1, ATXN7L3, B3GAT1, B4GALT5, BACH1, BBS1, BCAM, BCL11B, BCL2L13, BEGAIN, BIN1, BIRC5, BMP2,
BMPR2, BRD1, BTBD2, BUD23, C11orf24, C1D, C2CD2, C8orf82, CALR, CALU, CALY, CAMK2G, CAMK2N2, CANT1, CAPN15, CASTOR1, CASZ1, CAVIN1, CBARP, CC2D1A, CCDC106, CCND1, CCND3, CCNYL1, CD81,
CD93, CDC14B, CDC42BPB, CDC42EP4, CDH5, CDK18, CDK4, CDK6, CDKN2A, CELSR1, CELSR2, CEP170B, CERS2, CGGBP1, CHERP, CHMP1A, CITED2, CITED4, CKMT1B, CLASP1, CLEC16A, CLIC5, CLSTN1, CLTC, CLU,
CLUH, CMIP, CNN2, CNOT12, CNOT6L, CNP, COL5A1, COMMD9, CPSF4, CRAMP1, CRAT, CREB3L2, CSNK1E, CSNK2A1, CTBP1, CTDSP1, CTSL, CTTN, CTXN1, CUX1, CYB561D1, CYB5B, CYB5R3, CYLD, CYTH1,
CYTH2, CYTH3, DBN1, DDA1, DENND4B, DGKZ, DIP2C, DISC1, DLC1, DLGAP4, DLX2, DMWD, DNAJC11, DOK7, DPH1, DUSP2, ECEL1, EEF1A2, EFNB2, EGR1, EHD1, EHMT1, ELN, ELOA, ELOF1,
EMC10, EMILIN1, EMP3, ENAH, ENG, ENTREP3, EPAS1, EPB41L1, EPHA2, EPHB4, ERF, EXD3, EXOC4, EZR, F2R, FA2H, FADS2, FAM107B, FAM168B, FAM32A, FAM43A, FAM8A1, FBH1, FBLN2, FBRSL1,
FBXL16, FBXL18, FBXL6, FHIP2B, FKBP8, FKBP9, FLCN, FLNA, FLT1, FLYWCH1, FOXK1, FRAT1, FZD2, GALNT2, GAS2L1, GATAD2A, GATD1, GGA3, GIGYF1, GIPC1, GIT1, GIT2, GJA1, GLI3, GMDS,
GMEB2, GNAI2, GNAQ, GNB1, GNG7, GPC1, GPR107, GPR132, GPR153, GPRC5B, GPX4, GRB10, GRB2, GRIN1, GRIN2D, GRINA, GRK2, GRK6, GRN, GSK3A, GTF3C1, GUCD1, GYS1, H2AX, H6PD,
HCFC1, HDAC10, HIC1, HIC2, HIPK2, HMG20B, HMGA1, HNRNPC, HNRNPUL2, HOXA3, HOXB2, HOXB8, HOXC11, HPCAL1, HS6ST1, HSPB1, HSPG2, IER2, IER5, IGF1R, IGF2, IGF2BP2, IL11, IL32, ILF3,
ILK, ING5, INO80E, INS-IGF2, INTS15, IP6K1, IPO9, IQCE, IQSEC1, IRX3, ISL2, ISYNA1, ITM2B, ITPRIPL2, JAM3, JCAD, JUN, JUNB, JUND, JUP, KANK2, KCTD12, KDM2A, KDM6B, KHSRP,
KIF13B, KIF26A, KIFC2, KLC1, KLC2, KLF10, KMT2D, KMT5A, LASP1, LDLRAP1, LDOC1, LETM1, LFNG, LHFPL2, LIMD2, LINGO1, LLGL1, LPCAT1, LRATD1, LRP10, LRP3, LRRC1, LRRC14, LRRC3, LRRC8A,
LTBP4, LYPD3, LYPLA2, MAD2L2, MAFK, MAP1LC3B, MAP4, MAPK8IP3, MAPKAPK2, MARS1, MAX, MCRIP1, MED28, MEN1, MEX3D, MGAT4B, MGAT5, MIDEAS, MINK1, MKLN1, MLLT1, MMP14, MMRN1, MNT, MOGS,
MRTFA, MSI1, MST1, MT2A, MTHFR, MTSS2, MVD, MYADM, MYH9, MYL9, MYO1D, NACC1, NADK, NAV2, NBL1, NCBP3, NCKAP5L, NCLN, NCOR2, NCS1, NDOR1, NDUFC2, NDUFC2-KCTD14, NECTIN2, NFIC,
NFIX, NLE1, NOB1, NONO, NOP16, NOTCH1, NPDC1, NPRL3, NPTX1, NRARP, NRXN1, NSD2, NT5C3B, NUDCD3, NXF1, ONECUT3, OSBPL5, OTUB1, OVCA2, P3H3, PABIR1, PABIR2, PABPC4, PACSIN2, PADI2,
PAFAH1B1, PAM, PCDHB9, PCGF3, PCSK1N, PDCD11, PDCD6-AHRR, PDE4A, PDGFRB, PDXK, PDXP, PEX26, PHACTR4, PHB2, PHC2, PHETA1, PHF12, PHF20, PHLDB1, PI4K2A, PIM3, PIP5K1C, PITPNB, PITPNM2, PLA2G15,
PLCXD1, PLD3, PLOD3, PLXNA1, PLXND1, PMEPA1, PNPLA2, PNPLA6, POGLUT3, POLR2D, POM121, POM121C, PPDPF, PPFIA3, PPIF, PPM1F, PPP1R12C, PPP5C, PRC1, PRDM6, PRKACA, PRKCD, PRKD2, PRKDC, PRKX,
PROSER3, PRR12, PRRX1, PSAP, PSENEN, PSMF1, PSMG3, PTAR1, PTBP1, PTBP3, PTMS, PTPRF, PTPRJ, PTPRS, PWWP3A, PYGO2, QKI, R3HDM1, R3HDM4, RAB1B, RAB35, RAB5C, RABL6, RAI14, RANBP10,
RANBP3, RAP1GAP2, RARG, RASL10B, RBM38, RCC2, RCN1, RCN3, REPIN1, RERE, RFX1, RHOB, RHOC, RHOF, RMI2, ROR2, RPA1, RPL29, RPS6KA3, RPS6KB2, RPTOR, RRAGA, RRP1B, RTBDN, RTL6,
RXRA, S100A16, S1PR2, S1PR3, SACK1H, SALL1, SBF1, SCAF4, SCAMP4, SCARF1, SCD, SCN1B, SDC4, SDF4, SEL1L, SEMA4C, SEMA4D, SEMA6A, SEMA6C, SEPTIN2, SEPTIN3, SEPTIN6, SERINC2, SERTAD2, SF1,
SF3A2, SFRP1, SFT2D3, SH3BGRL3, SH3BP2, SH3GL1, SH3GLB2, SH3PXD2B, SHANK3, SHE, SHISA5, SHPK, SIK1, SIM2, SIN3B, SKI, SLC12A7, SLC16A3, SLC25A1, SLC25A10, SLC25A22, SLC25A3, SLC26A1, SLC2A4RG, SLC44A2,
SLC45A4, SLC52A2, SLC6A6, SLC7A2, SLC7A5, SLCO5A1, SLX9, SMAD3, SMARCC2, SMCR8, SMNDC1, SNAP29, SNAPC4, SNPH, SNRNP200, SOBP, SOCS6, SORBS2, SOX12, SOX18, SPATA33, SPECC1L, SPPL3, SPRY4, SPSB3,
SRC, SREBF2, SRGAP1, SRRM3, STK11, STRADA, STX16, STX17, STX1A, STXBP1, SUN2, SURF4, SUV39H1, SYNGR2, SYT7, SYVN1, SZRD1, SZT2, TACC3, TAF9B, TATDN2, TBC1D13, TBC1D24, TBL1X, TCF3,
TCF7L1, TEAD1, TENT4A, TET3, TEX261, TFAP2A, TGFB1, TIMM13, TIMP2, TINAGL1, TLE3, TLE4, TLN1, TLX3, TMBIM1, TMEM132A, TMEM158, TMEM184B, TMEM94, TMOD3, TNFRSF8, TNKS, TNRC18, TNRC6B, TNS4,
TOB1, TOMM40, TOR2A, TOR4A, TP53I11, TRAM2, TRIO, TRIOBP, TRPV1, TSKU, TSPAN14, TSPAN15, TSPYL2, TTC21B, TTYH3, TUBA1A, TUBA1B, TUBA1C, TUBB4A, UBE2E2, UBE2G2, UBE2L3, UBE2M, UBFD1, UBL4A,
UBL5, UBR4, UGGT1, UNC5B, UNKL, USP11, USP14, USP2, USP5, VAMP2, VASP, VGLL4, VPS51, WBP1L, WDFY2, WDR1, WDR45B, WNK1, WNK2, WNT5A, WNT9A, XIAP, XPO6, YPEL3, YWHAQ,
Z83844.2, ZBTB4, ZBTB7A, ZBTB7B, ZC3H18, ZC3H4, ZC3H7B, ZCCHC14, ZCCHC24, ZDHHC12, ZDHHC7, ZDHHC8, ZDHHC9, ZER1, ZFAND3, ZFC3H1, ZFHX3, ZFP36L1, ZFPM1, ZMIZ1, ZNF212, ZNF213, ZNF219, ZNF346, ZNF385A,
ZNF512B, ZNF703, ZNF710, ZNF746, ZNF777, ZNF787, ZNRF3, ZYX
